Transcription factor: HOXC4 (homeobox C4)
Species: Homo sapiens
Database: ChEA3 tissue library, circulatory
Content: genes co-expressed with the factor in samples of this tissue

Co-expressed genes (300):
HOXC5, HOXC8, PMM1, HOXC6, ZNF239, FERMT1, MAGEE1, CTD-2616J11.11, EMP3, SDC4, FOXD1, COPS7A, ITM2C, ATIC, TMEM200B, SH3BP1, WT1, TLCD1, DRAP1, CLEC11A, MLF2, THY1, LIF, ARHGAP1, SH3KBP1,
TATDN2, PPIF, SOAT2, PLEKHN1, RAB34, MANBAL, ACTL8, S100A11, SACK1H, COTL1, POFUT1, TUSC3, C12orf75, TPBG, TMEM198, SDC1, GPR39, ASB1, CBR1, PIK3R2, IGFBP6, VPS25, ELK1, KDELR3, TAFA3,
AL590763.16, GCSH, CAPZB, RP11-404P21.8, RIN1, RTL9, CAP1, GFPT2, P3H2, CETN2, EPS8L2, HMBS, HGD, SSX2IP, SPATA9, STEAP3, SYDE1, HDDC2, CCDC74B, PKM, C1QTNF9B, CLCF1, C11orf24, SPRED2, PDZD11,
RP11-173M1.5, GPR156, GMPPA, GIP, VAX2, PIP4K2C, IL37, UROS, TAGLN3, UBE2Z, AC004967.7, C1orf53, POLR3H, CAMK2N2, EGFR, GRIN2D, SLC35H1, SEMA7A, RPL21P133, PLEK2, TIMP1, TMEM191A, RP11-29H23.5, CGB7, PEX19,
CREB3L1, KRT79, DEPDC7, AK8, LRRC42, DERL1, NMNAT2, METAP1, AFP, PPME1, ATG13, DRP2, SOWAHC, C8orf33, CORO2B, LDOC1, POLR1E, FCRLB, PRMT5, FJX1, CCDC89, ERLEC1P1, ATXN10, SRM, HMGN4,
COPRS, SRPRA, ANXA11, NOX1, RP11-763B22.3, AC010091.1, PRKAG1, TBC1D2, KRTAP2-3, FTSJ1, ASPHD1, NAB2, ANXA7, TNFRSF12A, SIGMAR1, SH2D5, LOX, OR7E38P, BDKRB1, BRSK1, NCDN, LDHA, PFN2, SUPT20HL1, PGRMC1,
SPA17, SEC14L2, BAIAP2L2, WDR88, SH2D4A, KCNE5, ADRA2C, MT1DP, SLC35G1, PSMD8, PPDPF, TGFBI, PRR13, ZP1, USB1, TRNP1, CTC-459F4.6, MRPL3, NENF, PPM1AP1, YARS1, EARS2, CDK5R2, PYCR3, OTOS,
NRDC, FOXL2, TRGV7, SLC7A5, HS3ST3A1, SMOX, SNX24, HFE, SNX7, RP11-585F1.6, B3GAT3, ARID3C, PERM1, METTL1, WNK4, LRRC8E, NME2, UXS1, S100A5, STMN3, HMGA1P8, MAP2K3, CCDC192, POLD2, PSME3,
ATP5MC3, AKT2, DBH, CAPNS1, ATP6V1E1, GSS, PTGES, WDR45, PAK1, CCL27, CMTM4, MEAK7, CH17-472G23.1, MACROH2A2, FCRLA, CPA2, CACNG7, PLP2, TUBA1C, PCDHGC3, CTSLP1, APOM, TBC1D10A, ARHGEF34P, TRIM10,
PEX7, SERTM2, CUTA, ALG3, ARHGEF5, FBXO41, GALNT12, B4GALNT1, TFAP2A, RNASE7, NFS1, AC098614.2, BAG2, ARSK, PRPS1, QSOX2, CHPF, KCNK2, NIT2, GGT7, RP11-73M18.2, CYBA, ANXA5, SLC35B2, TM6SF2,
LARP6, TMEM200A, ABHD12, PRKCD, MDH2, NT5C, FTCDNL1, SSC5D, METRN, MEA1, EN1, GLI2, CCDC74A, ADK, MBOAT2, PDXK, MXRA8, RER1, ODAD4, RP11-403F21.4, SMIM21, PFN1, PPP1R11, RP11-40F6.1, ANXA8L1,
FNDC10, AMPD2, ABITRAM, COL1A2, PLIN3, JKAMP, RP4-657E11.10, NSF, TMEM191B, ASIC1, SPRYD3, ARHGEF35, SLC66A1LP, CTPS1, SLC20A1, GARS1, CIMAP1C, B4GALT4, ELOF1, SLC26A10P, C22orf42, PRAF2, SF3B4, MYADM, SSMEM1
